Set: Osteoid Osteoma
Species: Homo sapiens
Database: Harmonizome dataset DisGeNET Gene-Disease Associations
Link: https://www.disgenet.org/browser/0/1/0/C0029441
Set type: disease
Association: gene-disease associations curated from genetic association studies
Measurement: genetic association by data aggregation from genome-wide association and other genetic association studies

Genes (9):
FOS FOSB H3-3A H3-3B MT-CO2 PTGS2 RUNX2 SMUG1 USP6
